Organism: Saccharomyces cerevisiae S288C
Source: Gene Ontology annotations
Aspect: biological process
Evidence codes: IMP mutant phenotype

Genes annotated directly (1):
- STU2 (Stu2p): involved in, IMP PMID:33591274

GO term: repair of mitotic kinetochore microtubule attachment defect
The mitotic cell cycle process where kinetochore microtubule attachment defects are corrected.
Identifier: GO:0140273
Synonyms: correction of mitotic kinetochore microtubule attachment defects; repair of mitotic kinetochore microtubule attachment defects
Parent terms: is a repair of kinetochore microtubule attachment defect; is a mitotic cell cycle process; part of mitotic metaphase chromosome alignment
